Transcription factor: Esrra (estrogen related receptor, alpha) (part 2 of 2)
Species: Mus musculus
Database: TFLink, small- and large-scale evidence

Targets, continued:
Mpc2, Mphosph10, Mphosph8, Mpi, Mplkip, Mpnd, Mpp7, Mpv17l, Mpv17l2, Mpz, Mrap, Mreg, Mrfap1, Mrm3, Mroh1, Mroh2a, Mrpl1, Mrpl12, Mrpl13, Mrpl15, Mrpl16, Mrpl17, Mrpl19, Mrpl20, Mrpl21,
Mrpl23, Mrpl3, Mrpl30, Mrpl34, Mrpl37, Mrpl38, Mrpl39, Mrpl4, Mrpl43, Mrpl44, Mrpl45, Mrpl46, Mrpl47, Mrpl51, Mrpl54, Mrpl58, Mrps10, Mrps11, Mrps14, Mrps15, Mrps18a, Mrps18b, Mrps2, Mrps21, Mrps23,
Mrps24, Mrps27, Mrps30, Mrps31, Mrps33, Mrps34, Mrps35, Mrps5, Mrps6, Mrps7, Mrps9, Mrrf, Mrs2, Mrtfa, Msantd1, Msantd3, Msh3, Msh6, Msi2, Msl1, Msl3, Msn, Msrb2, Msto1, Mt1,
Mt2, Mta1, Mta2, Mta3, Mtarc1, Mtbp, Mtch1, Mtch2, Mterf4, Mtf2, Mtfp1, Mtg1, Mtg2, Mthfd1, Mthfd2l, Mthfsl, Mtif2, Mtmr1, Mtmr10, Mtmr14, Mtmr6, Mtmr9, Mtnap1, Mtnd3, Mtnd4,
Mtnd4l, Mto1, Mtpap, Mtpn, Mtres1, Mtrex, Mtrf1l, Mtss1, Mtus2, Mtx1, Mtx2, Mtx3, Muc3a, Mup21, Mup3, Mxi1, Mxra7, Myadm, Mybl2, Mycbp, Mycbp2, Myg1, Myh14, Myl12a, Myl6b,
Mylk3, Mylpf, Mymk, Mynn, Myo10, Myo18a, Myo19, Myo1b, Myo1c, Myo5a, Myo7b, Myo9b, Myod1, Myoz2, Myoz3, Mypop, N4bp1, Naa12, Naa20, Naa25, Naa30, Naa35, Naa50, Naa60, Nab1,
Nabp1, Nacad, Nacc1, Nacc2, Nadk, Nadsyn1, Nae1, Nampt, Napepld, Napg, Narf, Nars1, Nat10, Nat8f3, Nav2, Naxd, Nbas, Nbea, Nbeal1, Nbeal2, Nbl1, Ncapd2, Ncbp2, Ncbp2as2, Ncbp3,
Nceh1, Nckap5l, Ncln, Ncoa5, Ncor2, Ndc1, Ndel1, Ndor1, Ndrg2, Ndufa1, Ndufa10, Ndufa11, Ndufa12, Ndufa3, Ndufa5, Ndufa6, Ndufa9, Ndufab1, Ndufaf1, Ndufaf2, Ndufaf4, Ndufaf5, Ndufaf6, Ndufaf7, Ndufb10,
Ndufb2, Ndufb4, Ndufb5, Ndufb6, Ndufb7, Ndufb8, Ndufc1, Ndufc2, Ndufs1, Ndufs2, Ndufs3, Ndufs4, Ndufs5, Ndufs6, Ndufs7, Ndufs8, Ndufv1, Ndufv2, Necab2, Necap1, Nedd4, Nedd4l, Nedd8, Nefm, Nek11,
Nek4, Nek8, Nelfb, Nenf, Neu3, Neurl2, Neurl4, Nfat5, Nfe2l1, Nfib, Nfic, Nfix, Nfkb1, Nfkb2, Nfkbil1, Nfkbiz, Nfs1, Nfx1, Nfyc, Nherf2, Nhlrc2, Nhlrc3, Nicn1, Nif3l1, Nin,
Ninj1, Nipa2, Nipsnap2, Nisch, Nkap, Nkapd1, Nkiras1, Nkiras2, Nktr, Nlgn3, Nme1, Nme6, Nmnat1, Nmnat3, Nnmt, Noazfp, Noc3l, Noct, Nol10, Nol12, Nol4l, Nol6, Nol7, Nol8, Nolc1,
Nop14, Nop16, Nop2, Nop53, Nop58, Nos1ap, Nosip, Notch4, Nova2, Npas2, Npc1, Npepps, Npff, Nphp1, Nphp3, Nploc4, Nppb, Npr1, Nptxr, Nqo2, Nr0b2, Nr1d2, Nr1h2, Nr1h3, Nr1i3,
Nr2c1, Nr2c2, Nr2f6, Nr4a3, Nr6a1, Nrbp1, Nrg4, Nrip1, Nrp1, Nrros, Nrxn1, Nsa2, Nsd3, Nsdhl, Nsfl1c, Nsl1, Nsmaf, Nsmce1, Nsmce4a, Nsmf, Nsun2, Nsun3, Nsun5, Nsun6, Nt5c,
Nt5c3, Nt5dc1, Nt5dc3, Nt5m, Ntan1, Ntaq1, Nuak1, Nuak2, Nub1, Nubp2, Nubpl, Nucb1, Nucks1, Nucleolin, Nudc, Nudcd1, Nudcd2, Nudcd3, Nudt13, Nudt19, Nudt2, Nudt22, Nudt3, Nudt4, Nudt6,
Nudt8, Nudt9, Nup133, Nup153, Nup210, Nup50, Nup54, Nup85, Nup93, Nupr1, Nus1, Nvl, Nwd1, Nxph4, Nyap1, Oard1, Oaz1, Oaz2, Odr4, Ogdh, Ogfod2, Ogt, Olfm5, Oma1, Onecut3,
Opa1, Oplah, Optn, Or10g9b, Or12j5, Or6c209, Orai1, Orc4, Osbpl1a, Osbpl2, Osbpl5, Osbpl6, Otub1, Otub2, Otud1, Otud5, Otud7b, Otx1, Oxa1l, Oxct1, Oxld1, Oxnad1, Oxr1, Oxsm, Oxsr1,
P2rx4, P2ry2, P2ry6, P3h3, P3h4, P4ha2, P4hb, Pabir2, Pabpc1, Pabpc4, Pacs1, Pacsin2, Pacsin3, Pafah1b1, Pafah2, Pag1, Pah, Paics, Pak1ip1, Pak4, Pakap, Palb2, Palld, Palmd, Pam,
Pam16, Pan3, Pank1, Pank2, Pard3, Parg, Park7, Parl, Parp16, Parp2, Parvb, Patl1, Patz1, Paxbp1, Paxip1, Pbld1, Pbld2, Pbrm1, Pbx2, Pbx4, Pcbd1, Pcbp1, Pcbp2, Pcca, Pcdh17,
Pcgf5, Pcid2, Pcif1, Pcmt1, Pcna, Pcnx1, Pcnx3, Pcolce, Pcsk4, Pcsk6, Pcsk7, Pcx, Pcyox1, Pcyt1a, Pdcd10, Pdcd11, Pdcd5, Pdcd6ip, Pdcd7, Pdcl3, Pde4d, Pde4dip, Pde8a, Pde9a, Pdha1,
Pdhb, Pdia3, Pdia6, Pdk1, Pdk2, Pdk4, Pdlim5, Pdpk1, Pdpr, Pdrg1, Pds5a, Pds5b, Pdss1, Pdss2, Pdxdc1, Pdxk, Pdzd7, Pear1, Pebp1, Pecam1, Peds1, Pelp1, Per2, Perm1, Pex10,
Pex12, Pex13, Pex3, Pex5, Pex6, Pfas, Pfdn4, Pfkfb2, Pfkm, Pfkp, Pfn1, Pfn4, Pgam5, Pgap3, Pgbd1, Pgls, Pgm2, Pgrmc2, Pgs1, Phb2, Phf14, Phf20, Phf21a, Phf24, Phf5a,
Phf7, Phgdh, Phip, Phkb, Phlda1, Phldb1, Phlpp1, Phospho1, Phospho2, Phtf1, Phyh, Phyhd1, Phyhip, Phykpl, Pi4kb, Pias2, Pidd1, Pigc, Pigh, Pigm, Pigq, Pigt, Pigu, Pigw, Pigx,
Pih1d2, Pik3ap1, Pik3c2g, Pik3ca, Pik3ip1, Pik3r1, Pik3r4, Pilrb2, Pimreg, Pip5kl1, Pipox, Pitpna, Pitpnb, Pitpnm2, Pitrm1, Pja2, Pjvk, Pkdcc, Pkig, Pkn1, Pknox2, Pkp4, Pla2g4c, Plaat3, Plag1,
Plau, Plbd1, Plbd2, Plcb2, Plcb4, Plcg1, Plec, Plekha5, Plekha8, Plekhg2, Plekhg3, Plin2, Plin3, Plin5, Plk2, Plk3, Plpp2, Plpp3, Pls3, Plscr2, Plxna1, Plxnb1, Plxnb2, Pm20d1, Pm20d2,
Pmf1, Pmm2, Pmpcb, Pnisr, Pnkd, Pno1, Pnpla2, Pnpla7, Pnpla8, Pnpo, Pnpt1, Pnrc1, Poc1a, Poc1b, Podnl1, Poglut1, Pold1, Pold3, Pold4, Poldip2, Poldip3, Pole, Pole2, Pole3, Pole4,
Polg, Poln, Polq, Polr1a, Polr1b, Polr1f, Polr1g, Polr1h, Polr1has, Polr2f, Polr2i, Polr2m, Polr3a, Polr3c, Polr3d, Polr3f, Pomgnt1, Pomk, Pomp, Pon3, Pop4, Pop7, Por, Pou2af3, Ppa1,
Ppa2, Ppara, Ppargc1a, Ppat, Ppcs, Ppia, Ppid, Ppif, Ppig, Ppil3, Ppip5k2, Ppm1b, Ppm1d, Ppm1e, Ppm1h, Ppm1m, Ppp1cb, Ppp1r10, Ppp1r11, Ppp1r12b, Ppp1r13l, Ppp1r16a, Ppp1r18, Ppp1r1a, Ppp1r2,
Ppp1r3c, Ppp1r9b, Ppp2r2d, Ppp2r3a, Ppp2r3d, Ppp2r5a, Ppp2r5c, Ppp2r5e, Ppp3ca, Ppp3r1, Ppp4r3b, Ppp5c, Ppp6r3, Pprc1, Ppt2, Pradc1, Prcp, Prdm1, Prdm11, Prdm15, Prdm9, Prdx2, Prdx5, Prdx6, Prex1,
Prex2, Prickle1, Primpol, Prkaa2, Prkab1, Prkacb, Prkag3, Prkar2a, Prkca, Prkci, Prkg2, Prkra, Prmt5, Prob1, Proc, Proca1, Prodh, Proser1, Prpf40b, Prpf4b, Prpf6, Prr12, Prr15l, Prr23a4, Prrc1,
Prrg2, Prss54, Psen2, Psma3, Psma6, Psmb10, Psmb11, Psmb3, Psmb5, Psmb7, Psmc2, Psmc3ip, Psmd13, Psmd2, Psmd6, Psmd7, Psmd8, Psmd9, Psme1, Psme3, Psmg3, Psrc1, Pstpip1, Ptbp1, Ptcd2,
Ptcd3, Ptch1, Ptch2, Ptdss2, Pten, Ptges2, Ptgfr, Ptgr2, Pth1r, Ptov1, Ptp4a2, Ptpa, Ptpn12, Ptpn14, Ptpn18, Ptpn21, Ptpn3, Ptpn4, Ptpn6, Ptpn7, Ptpre, Ptprk, Ptrh1, Ptrh2, Pts,
Pttg1, Pttg1ip, Purb, Pus10, Pus3, Pvalb, Pwwp2b, Pxk, Pxn, Pygb, Pygl, Pygo2, Pyroxd1, Pyurf, Qng1, Qrich1, Qsox1, Qtrt1, Qtrt2, R3hcc1, R3hdm2, R3hdml, Rab11fip1, Rab17, Rab21,
Rab22a, Rab28, Rab2b, Rab30, Rab32, Rab34, Rab4b, Rab5c, Rab8a, Rabep1, Rabepk, Rabgap1, Rabggtb, Rabl2, Rabl3, Rac1, Rac3, Rack1, Rad1, Rad51, Rad54l2, Rad9b, Radil, Raf1, Rai1,
Rai14, Rala, Ralgapb, Raly, Ramacl, Ranbp2, Ranbp3, Ranbp6, Ranbp9, Rangap1, Rap1gap, Rap1gds1, Rap2c, Rapgef1, Rapgef2, Rapsn, Rara, Rarb, Rarres2, Rars1, Rasa1, Rasal2, Rasal3, Rasgrp2, Rasl10a,
Rasl10b, Rasl2-9, Rassf2, Rb1cc1, Rbbp4, Rbbp5, Rbck1, Rbm10, Rbm12b2, Rbm15, Rbm17, Rbm18, Rbm22, Rbm27, Rbm28, Rbm33, Rbm34, Rbm38, Rbm39, Rbm47, Rbm4b, Rbm6, Rbm7, Rbm8a, Rbms1,
Rbms2, Rbpms2, Rcan2, Rcbtb1, Rcc1, Rcc2, Rce1, Rchy1, Rcor1, Rdh1, Rdh13, Rdh14, Rdh16f1, Rdh5, Rdm1, Rec114, Rec8, Reep4, Reg3b, Relb, Relch, Reps1, Rerg, Retsat, Rev1,
Rex1bd, Rfc1, Rfc4, Rfesd, Rfx3, Rfx7, Rgl2, Rgp1, Rgs11, Rgs12, Rgs19, Rgs2, Rgs6, Rgs7, Rhbdd1, Rhbdf2, Rhcg, Rhobtb1, Rhobtb2, Rhog, Rhot2, Rhou, Ric8a, Rilp, Rin1,
Rinl, Rint1, Ripk1, Ripor2, Rlf, Rmdn1, Rmi1, Rmnd1, Rmnd5a, Rnase13, Rnaseh2a, Rnaseh2b, Rnasel, Rnd2, Rnd3, Rnf10, Rnf11, Rnf113a1, Rnf114, Rnf115, Rnf121, Rnf123, Rnf126, Rnf128, Rnf130,
Rnf139, Rnf14, Rnf146, Rnf152, Rnf166, Rnf167, Rnf169, Rnf170, Rnf182, Rnf185, Rnf187, Rnf19a, Rnf2, Rnf20, Rnf213, Rnf214, Rnf217, Rnf220, Rnf227, Rnf25, Rnf4, Rnf44, Rnf5, Rnf6, Rnf7,
Rnmt, Rock1, Rock2, Romo1, Rora, Rp9, Rpa1, Rpe, Rpf1, Rpgrip1l, Rpl10a, Rpl10l, Rpl11, Rpl13a, Rpl15, Rpl18, Rpl21, Rpl23a, Rpl24, Rpl26, Rpl27, Rpl28, Rpl3, Rpl30, Rpl31,
Rpl35, Rpl35a, Rpl36, Rpl36a, Rpl37, Rpl38, Rpl3l, Rpl4, Rpl7a, Rpl8, Rpl9, Rplp1, Rpp14, Rps10, Rps11, Rps12, Rps14, Rps15, Rps18, Rps19bp1, Rps20, Rps21, Rps23, Rps24, Rps25,
Rps27l, Rps3, Rps6ka3, Rps7, Rps8, Rps9, Rpusd2, Rragc, Rrbp1, Rreb1, Rrm1, Rrm2, Rrn3, Rrp1, Rrp15, Rrp1b, Rrp7a, Rrp8, Rs1, Rsad1, Rsad2, Rsbn1l, Rsl1d1, Rslcan18, Rsph3a,
Rsph3b, Rsph4a, Rspry1, Rsrc1, Rsrp1, Rtca, Rtel1, Rtkn, Rtn3, Rtn4ip1, Rtn4rl1, Rttn, Rubcn, Rufy1, Rufy3, Runx2, Runx3, Rusc1, Ruvbl2, Rwdd1, Rwdd4a, Rxra, Rxrb, Rxylt1, S100a13,
S100a2, S100a4, S100pbp, Sack1d, Sack1e, Sacm1l, Safb, Safb2, Sag, Samd4, Samhd1, Sapcd2, Sar1b, Sardh, Sart3, Sat1, Sbds, Sbf1, Sbf2, Sbno2, Sc5d, Scaf4, Scamp4, Scarb1, Scg2,
Scg5, Scgb1c1, Schip1, Sclt1, Scn1b, Scn5a, Scnm1, Sco1, Scoc, Scp2, Scpep1, Scrib, Scube2, Scyl2, Scyl3, Sdad1, Sdc3, Sdc4, Sde2, Sdha, Sdhaf2, Sdhaf3, Sdhb, Sdhc, Sdhd,
Sdr9c7, Sds, Sec11a, Sec14l4, Sec16a, Sec22b, Sec23a, Sec23b, Sec24a, Sec24b, Sec31a, Sec31b, Sec63, Secisbp2, Sectm1b, Selenom, Selenos, Sema3b, Sema4a, Sema4b, Sema5b, Sema6a, Sema6b, Senp1, Senp2,
Senp5, Sephs2, Septin12, Septin2, Septin5, Septin6, Septin7, Septin8, Septin9, Serbp1, Serf2, Sergef, Serhl, Serinc5, Serp2, Serpinb10, Serpinb6a, Serpine1, Serpini1, Sertad2, Sertm1, Sesn1, Setd1a, Setd2, Setx,
Sf1, Sf3a3, Sfrp4, Sfxn3, Sfxn4, Sgca, Sgcb, Sgcd, Sgip1, Sgk1, Sgk2, Sgk3, Sgms1, Sgo1, Sgpp1, Sgsm2, Sgtb, Sh2b1, Sh3bgr, Sh3bp2, Sh3bp5, Sh3gl1, Sh3glb1, Sh3kbp1, Shank1,
Shb, Shbg, Shf, Shisa5, Shld1, Shld2, Shmt1, Shox2, Shroom1, Shtn1, Siah2, Sidt1, Sidt2, Sigmar1, Sik1, Sik3, Sil1, Sirt2, Sirt3, Sirt4, Sirt6, Sirt7, Skic2, Skil, Skp2,
Sla2, Slain2, Slc11a1, Slc11a2, Slc12a4, Slc12a6, Slc12a8, Slc13a4, Slc15a4, Slc16a5, Slc19a2, Slc1a4, Slc1a5, Slc20a1, Slc20a2, Slc22a23, Slc22a4, Slc22a5, Slc23a2, Slc25a11, Slc25a12, Slc25a15, Slc25a17, Slc25a22, Slc25a23,
Slc25a26, Slc25a27, Slc25a28, Slc25a29, Slc25a3, Slc25a34, Slc25a35, Slc25a39, Slc25a4, Slc25a42, Slc25a45, Slc25a5, Slc25a53, Slc26a8, Slc27a1, Slc27a2, Slc27a5, Slc29a1, Slc29a3, Slc2a12, Slc2a4, Slc2a5, Slc30a3, Slc30a6, Slc31a1,
Slc33a1, Slc35a1, Slc35a4, Slc35b2, Slc35b3, Slc35e1, Slc35e2, Slc35f6, Slc38a1, Slc38a10, Slc38a3, Slc38a6, Slc38a8, Slc39a11, Slc39a13, Slc39a14, Slc39a3, Slc39a7, Slc39a9, Slc44a1, Slc45a3, Slc47a1, Slc49a3, Slc4a1ap, Slc4a2,
Slc4a3, Slc4a4, Slc4a7, Slc4a8, Slc5a11, Slc6a12, Slc6a16, Slc6a17, Slc6a19, Slc6a21, Slc6a6, Slc6a8, Slc75a1, Slc7a1, Slc7a5, Slc8b1, Slc9a8, Slco2a1, Slco3a1, Slco4a1, Slfn8, Slfn9, Slirp, Slk, Slmap,
Slx4ip, Smad4, Smad6, Smad7, Smap2, Smarcb1, Smarcc1, Smarcd3, Smbd1, Smg1, Smg6, Smg8, Smg9, Smim1, Smim10l1, Smim12, Smim13, Smim14, Smim19, Smim20, Smim26, Smim35, Smim5, Smim8, Smpx,
Smtn, Smu1, Smurf1, Smyd5, Snai1, Snap29, Snap47, Snap91, Snapc2, Snapc3, Snapc4, Snapin, Snca, Sncaip, Sncb, Snd1, Snhg16, Snip1, Snrk, Snrnp27, Snrnp35, Snrnp70, Snrpa, Snrpa1, Snrpb2,
Snrpd3, Snrpe, Snrpf, Snrpg, Snx1, Snx10, Snx11, Snx12, Snx13, Snx14, Snx15, Snx19, Snx21, Snx29, Snx3, Snx9, Soat1, Socs4, Socs5, Sod2, Sod3, Sorcs2, Sos2, Sox12, Sox4,
Sp100, Sp2, Spaar, Spaca4, Spag1, Spag7, Spata1, Spata17, Spata2l, Spats1, Spats2, Spcs1, Spcs3, Spef1l, Spg7, Spink13, Spint4, Spire2, Spmip2, Spmip6, Spp1, Spred1, Spryd4, Spsb3, Sptan1,
Sptbn1, Sptlc2, Sqle, Sra1, Srcap, Srcin1, Srd5a1, Srd5a3, Srek1ip1, Sri, Srp19, Srp68, Srp72, Srp9, Srpk2, Srpra, Srpx, Srr, Srrm1, Srrm3, Srrt, Srsf11, Srsf2, Srsf4, Srsf7,
Srsf9, Srxn1, Ss18l2, Ssbp2, Ssc4d, Ssh1, Ssna1, Sstr3, Ssu72, Ssx2ip, St3gal2, St3gal3, St3gal4, St6gal1, St6galnac4, St6galnac6, St8sia5, St8sia6, Stab1, Stag1, Stard10, Stard13, Stard5, Stard7, Stard9,
Stat3, Stau1, Stau2, Stc1, Steap3, Stip1, Stk11, Stk11ip, Stk16, Stk32c, Stk38, Stk4, Stkld1, Stoml1, Stoml2, Ston2, Stradb, Strbp, Strip1, Strip2, Strn3, Stt3a, Stt3b, Stub1, Stx16,
Stx18, Stx4a, Stx5a, Stxbp3, Stxbp4, Styxl1, Sucla2, Suclg1, Sugct, Sugp2, Sugt1, Sult5a1, Suox, Supt16, Supt3, Supt7l, Supv3l1, Surf4, Susd3, Susd6, Svil, Svopl, Swi5, Sybu, Syde2,
Sympk, Syndig1l, Syne2, Syne3, Syngr4, Synj2, Synj2bp, Synm, Synpo, Sypl1, Sys1, Syt3, Syvn1, Szt2, Tab1, Tab3, Tacc3, Taco1, Tada1, Tada3, Taf11, Taf1c, Taf3, Taf4, Taf6l,
Tafa5, Tagln2, Taldo1, Tango2, Tank, Taok2, Tarbp2, Tars3, Tatdn1, Tatdn2, Tatdn3, Tax1bp3, Taz, Tbc1d12, Tbc1d13, Tbc1d14, Tbc1d15, Tbc1d17, Tbc1d20, Tbc1d32, Tbc1d4, Tbc1d7, Tbc1d9b, Tbcc, Tbce,
Tbck, Tbkbp1, Tbl1x, Tbp, Tbrg4, Tbx15, Tbx3, Tbxa2r, Tcea1, Tcf12, Tcf3, Tcf4, Tcf7l2, Tchp, Tcirg1, Tctn3, Tdp2, Tdrd3, Tdrd7, Tec, Tecpr1, Tecpr2, Tedc2, Tef, Tefm,
Telo2, Tenm4, Tent4b, Tent5a, Tep1, Tesk1, Tex14, Tex2, Tex53, Tfap4, Tfb1m, Tfb2m, Tfdp2, Tfeb, Tfg, Tfrc, Tgfb1, Tgfb3, Tgif1, Tgm3, Thap11, Thap2, Thap7, Thbd, Them4,
Them6, Thoc3, Thoc7, Thop1, Thpo, Thra, Thrap3, Thrb, Thtpa, Thumpd3, Tiam1, Tiam2, Timm10, Timm13, Timm17a, Timm23, Timm44, Timm8b, Timm9, Timp1, Tinagl1, Tinf2, Tiparp, Tipin, Tiprl,
Tjp1, Tjp2, Tkt, Tlcd1, Tle5, Tle6, Tlk2, Tln1, Tlnrd1, Tlr4, Tlr5, Tm2d1, Tm2d2, Tm6sf2, Tm7sf3, Tm9sf1, Tm9sf3, Tm9sf4, Tma16, Tma7, Tmbim1, Tmbim4, Tmc1, Tmcc1, Tmcc3,
Tmco1, Tmed10, Tmed2, Tmed4, Tmeff1, Tmem101, Tmem106b, Tmem109, Tmem11, Tmem115, Tmem120a, Tmem120b, Tmem126b, Tmem127, Tmem129, Tmem132a, Tmem135, Tmem138, Tmem140, Tmem143, Tmem150a, Tmem151a, Tmem151b, Tmem160, Tmem161a,
Tmem161b, Tmem167, Tmem171, Tmem177, Tmem179b, Tmem184a, Tmem184c, Tmem186, Tmem19, Tmem191, Tmem192, Tmem200b, Tmem203, Tmem217b, Tmem220, Tmem222, Tmem242, Tmem25, Tmem253, Tmem259, Tmem266, Tmem267, Tmem268, Tmem33, Tmem37,
Tmem41b, Tmem42, Tmem43, Tmem44, Tmem50a, Tmem53, Tmem65, Tmem69, Tmem70, Tmem79, Tmem80, Tmem82, Tmem86a, Tmem87a, Tmem89, Tmem8b, Tmem9, Tmem98, Tmf1, Tmie, Tmtc4, Tmub1, Tnc, Tnfaip2, Tnfaip8l1,
Tnfrsf14, Tnfrsf1a, Tnfrsf9, Tnfsf10, Tnik, Tnip1, Tnk2, Tnni1, Tnni3, Tnnt1, Tnpo3, Tnrc6a, Tns1, Tns3, Tob1, Tob2, Tom1l1, Tomm20, Tomm40, Tomm40l, Tomm5, Tomm70a, Top1, Top3b, Topors,
Tor1aip1, Tor1aip2, Tor1b, Tor3a, Tox4, Tp63, Tpcn2, Tpd52l2, Tpgs1, Tpi1, Tpk1, Tpm2, Tpm3, Tpp2, Tppp3, Tpr, Tpra1, Tprn, Tpt1, Tra2b, Trabd, Trabd2b, Traf4, Traf7, Trafd1,
Trak2, Trap1, Trappc11, Trappc12, Trappc13, Trappc2b, Trappc3, Trappc4, Trappc8, Trappc9, Trdmt1, Trem2, Treml1, Trex1, Trhde, Trib2, Trim16, Trim2, Trim23, Trim41, Trim55, Trim56, Trim8, Trip11, Trip12,
Trip4, Trir, Trmt1, Trmt112, Trmt2a, Trmt2b, Trmt5, Trmt61a, Trmu, Trnt1, Trp53, Trp53bp1, Trp53bp2, Trp53i13, Trp53inp2, Trp53rka, Trp53rkb, Trpc2, Trpm7, Trpt1, Trrap, Trub2, Tsc1, Tsc22d1, Tsc22d2,
Tsc22d4, Tsen15, Tsen54, Tsfm, Tsg101, Tsga10, Tshz3, Tsku, Tsnax, Tsnaxip1, Tspan14, Tspan3, Tspan9, Tsr1, Tssk6, Tstd3, Ttc13, Ttc17, Ttc19, Ttc21b, Ttc22, Ttc23, Ttc32, Ttc36, Ttc39a,
Ttc39b, Ttc39d, Ttc4, Ttc41, Ttc7, Ttc8, Ttf2, Ttll11, Ttll4, Ttn, Ttpal, Tuba4a, Tubb2b, Tubb4b, Tubd1, Tubgcp3, Tubgcp6, Tufm, Tulp4, Tusc2, Tusc3, Tut1, Tut7, Twf1, Twf2,
Twnk, Txlng, Txn1, Txn2, Txndc11, Txndc15, Txndc5, Txnip, Txnl4a, Txnl4b, Txnrd1, Txnrd2, Tyw1, Tyw2, Tyw3, U2surp, Uba3, Uba5, Uba52, Ubac1, Ubac2, Ubap2l, Ubash3a, Ubc, Ube2b,
Ube2d2a, Ube2f, Ube2g1, Ube2g2, Ube2i, Ube2j2, Ube2k, Ube2o, Ube2q1, Ube2s, Ube2t, Ube2v1, Ube2w, Ube2z, Ube3a, Ube3c, Ube4a, Ubfd1, Ubl3, Ubl4a, Ubl5, Ublcp1, Ubn2, Ubp1, Ubqln4,
Ubr2, Ubr4, Ubr7, Ubtd1, Ubxn1, Ubxn6, Ubxn7, Uck1, Uck2, Uckl1, Ucp1, Ucp3, Ufl1, Ufm1, Ugcg, Uggt1, Ugt1a6a, Ugt1a6b, Ugt2b5, Ugt3a2, Ulk1, Ulk2, Unc50, Unc5b, Ung,
Unkl, Upp1, Upp2, Uqcc1, Uqcc2, Uqcc3, Uqcc4, Uqcc5, Uqcr10, Uqcr11, Uqcrb, Uqcrc1, Uqcrc2, Uqcrfs1, Uqcrh, Uqcrq, Urod, Use1, Usp15, Usp16, Usp17la, Usp2, Usp20, Usp21, Usp22,
Usp25, Usp28, Usp31, Usp34, Usp36, Usp37, Usp38, Usp39, Usp42, Usp45, Usp5, Usp53, Usp54, Usp8, Uspl1, Utp15, Utp3, Utp4, Vamp1, Vamp2, Vamp3, Vamp4, Vasp, Vav2, Vav3,
Vcam1, Vcan, Vdac2, Vdac3, Vegfa, Vegfb, Vegfd, Vgf, Vgll4, Vhl, Vim, Vipas39, Vma12, Vmac, Vmn1r4, Vmp1, Vnn1, Vpreb1a, Vps11, Vps13b, Vps13c, Vps18, Vps25, Vps26b, Vps26c,
Vps28, Vps29, Vps37a, Vps37c, Vps37d, Vps45, Vps51, Vps53, Vps72, Vps8, Vstm4, Vti1a, Vwa3b, Vwa8, Vwf, Wac, Wars1, Washc1, Washc3, Wasl, Wbp2, Wbp4, Wdfy1, Wdfy3, Wdhd1,
Wdpcp, Wdr18, Wdr24, Wdr25, Wdr3, Wdr36, Wdr43, Wdr45b, Wdr53, Wdr59, Wdr62, Wdr77, Wdsub1, Wdtc1, Whr1, Whrn, Wif1, Wipf1, Wipi2, Wiz, Wls, Wnt16, Wnt5b, Wnt9b, Wsb1,
Wsb2, Wtap, Wwc1, Wwtr1, Xaf1, Xiap, Xpa, Xpnpep1, Xpo1, Xpo4, Xrcc4, Xrcc5, Xrcc6, Xtbd1, Xylb, Yars1, Yars2, Ybx3, Ydjc, Yeats2, Yeats4, Yif1b, Yipf1, Yipf6, Yju2,
Yod1, Yrdc, Ythdf3, Ywhab, Ywhag, Ywhaq, Ywhaz, Yy1, Zap70, Zbed6, Zbtb1, Zbtb11, Zbtb12, Zbtb17, Zbtb18, Zbtb2, Zbtb20, Zbtb25, Zbtb26, Zbtb37, Zbtb38, Zbtb40, Zbtb41, Zbtb42, Zbtb45,
Zbtb47, Zbtb48, Zbtb5, Zbtb6, Zbtb7a, Zbtb7b, Zbtb7c, Zbtb8os, Zbtb9, Zc2hc1a, Zc3h14, Zc3h4, Zc3h6, Zc3hav1, Zc3hc1, Zcchc14, Zcchc4, Zcchc7, Zcchc8, Zcwpw1, Zdhhc13, Zdhhc17, Zdhhc3, Zdhhc4, Zdhhc5,
Zdhhc6, Zdhhc7, Zeb2, Zer1, Zfand1, Zfand5, Zfas1, Zfc3h1, Zfp1006, Zfp101, Zfp11, Zfp112, Zfp119b, Zfp142, Zfp143, Zfp146, Zfp148, Zfp160, Zfp202, Zfp212, Zfp219, Zfp24, Zfp267, Zfp27, Zfp280b,
Zfp3, Zfp322a, Zfp326, Zfp335, Zfp341, Zfp354a, Zfp36, Zfp384, Zfp385b, Zfp385c, Zfp398, Zfp40, Zfp408, Zfp410, Zfp414, Zfp418, Zfp428, Zfp444, Zfp451, Zfp455, Zfp457, Zfp51, Zfp518a, Zfp523, Zfp526,
Zfp560, Zfp563, Zfp568, Zfp575, Zfp579, Zfp592, Zfp597, Zfp606, Zfp607b, Zfp608, Zfp609, Zfp612, Zfp617, Zfp62, Zfp629, Zfp639, Zfp644, Zfp655, Zfp658, Zfp661, Zfp664, Zfp672, Zfp691, Zfp7, Zfp703,
Zfp706, Zfp715, Zfp729a, Zfp746, Zfp764, Zfp768, Zfp771, Zfp787, Zfp827, Zfp830, Zfp866, Zfp93, Zfp943, Zfp959, Zfp961, Zfpl1, Zfpm1, Zfyve16, Zfyve9, Zgpat, Zgrf1, Zhx3, Zim1, Zkscan1, Zkscan14,
Zkscan3, Zmat1, Zmat4, Zmat5, Zmpste24, Zmynd11, Zmynd12, Zmynd8, Znfx1, Znhit2, Znrf2, Zp1, Zpr1, Zrsr2-ps1, Zscan12, Zscan2, Zscan25, Zswim1, Zup1, Zwilch, Zxdc
